extracellular matrix protein binding
Homo sapiens, Gene Ontology annotations

Binding to a protein that is part of an extracellular matrix.

Identifier: GO:1990430
Parent terms: is a protein binding
Aspect: molecular function
Evidence codes: IBA biological aspect of ancestor; IDA direct assay; IEA electronic annotation; TAS traceable author statement

Genes annotated directly (6):
- CD248 (CD248 molecule): enables, IBA
- CLEC14A (C-type lectin domain containing 14A): enables, IDA PMID:25745997; TAS (part of cell migration involved in sprouting angiogenesis; occurs in endothelial tip cell; occurs in external side of plasma membrane; has input MMRN2) PMID:25745997; IBA
- GABBR1 (gamma-aminobutyric acid type B receptor subunit 1): enables, IEA
- ITGAV (integrin subunit alpha V): enables, IDA (has input VTN; has input ITGB8) PMID:7525578
- ITGB8 (integrin subunit beta 8): enables, IDA (has input VTN; has input ITGAV) PMID:7525578
- MEPE (matrix extracellular phosphoglycoprotein): enables, IBA
